Organism: Escherichia coli K-12
Source: Gene Ontology annotations
Aspect: molecular function
Evidence codes: EXP inferred from experiment; IBA biological aspect of ancestor; IDA direct assay; IEA electronic annotation

Genes annotated directly (3):
- entB (enterobactin synthase component B): enables, EXP PMID:16632253; EXP PMID:2139796; EXP PMID:9214294; IDA PMID:9485415; 1 more
- entE: enables, EXP PMID:10688898; EXP PMID:16567620; EXP PMID:19852513; EXP PMID:20359185; 5 more
- entF (apo-serine activating enzyme): enables, EXP PMID:216414; IDA PMID:9485415; IEA; IBA

GO term: 2,3-dihydroxybenzoate-serine ligase activity
Catalysis of the reaction: ATP + 2,3-dihydroxybenzoate + L-serine = products of ATP breakdown + N-(2,3-dihydroxybenzoyl)-L-serine.
Identifier: GO:0047527
Parent terms: is a acid-amino acid ligase activity
